tubulin-tyrosine ligase activity (GO:0004835)
Mus musculus, miEAA, GO Annotations indirect mature

microRNAs (4):
mmu-miR-3093-5p mmu-miR-211-5p mmu-miR-204-5p mmu-miR-343
